diadenylate cyclase activity
Rattus norvegicus, Gene Ontology annotations

Catalysis of the reaction: 2 ATP = 3',3'-c-di-AMP + 2 diphosphate.

Identifier: GO:0106408
Synonyms: cyclic-di-AMP synthase
Parent terms: is a nucleotidyltransferase activity
Aspect: molecular function
Evidence codes: IEA electronic annotation; ISO sequence orthology

Genes annotated directly (1):
- Adcy7 (adenylate cyclase 7): enables, IEA; ISO
